Organism: Homo sapiens
Source: Enrichr library Rare Diseases AutoRIF Gene Lists
Set type: genes associated with a disease
Resource: https://amp.pharm.mssm.edu/geneshot/

Genes (53):
MAL, RPS28, SPARC, KIZ, SIX1, SIX6, YY1, GJB6, EYA1, TEF, EFTUD2, EVC, TGFB3, IDE, MYCN, DAO, TXNL4A, PIP, SALL1, EVC2, MTHFR, SF3B4, ZSWIM6, PAX3, SHH,
F2, SNRPF, PYGO2, SNRPN, DHODH, POLR1C, CHD7, POLR3A, POLR1D, SOX9, POLR1A, TMC1, PTPN11, OTX2, POLR3B, SOX10, GJB2, GATA1, LMBR1, VWA1, DNAH5, TSR2, TBX1, TCOF1, RPS26,
CFP, PITX1, NKX3-2

Set: Familial Treacher Collins syndrome
